Jervell-Lange Nielsen syndrome
Xenopus laevis, Alliance of Genome Resources disease annotations

A form of long QT syndrome that is associated with congenital deafness. It is characterized by abnormal cardioelectrophysiology involving the VOLTAGE-GATED POTASSIUM CHANNEL. It results from mutation of KCNQ1 gene (Subtype 1 or JLN1) or the KCNE1 gene (Subtype 2 or JLN2).

Identifier: DOID:2842
Synonyms: cardio-auditory-syncope syndrome; Cardioauditory Syndrome of Jervell and Lange Nielsen; Deafness, Congenital, and Functional Heart Disease; Jervell and Lange Nielsen Syndrome; Jervell and Lange-Nielson syndrome; Prolonged QT Interval in EKG and Sudden Death
Parent terms: is a long QT syndrome
Evidence codes: IEA electronic annotation

Associated genes (3):
- kcne1.L (potassium channel, voltage gated subfamily E regulatory beta subunit 1 L homeolog): implicated via orthology, IEA based on KCNE1 (Hsa)
- kcnq1.S (potassium channel, voltage gated KQT-like subfamily Q, member 1 S homeolog): implicated via orthology, IEA based on KCNQ1 (Hsa)
- kcnq1.L (potassium channel, voltage gated KQT-like subfamily Q, member 1 L homeolog): implicated via orthology, IEA based on KCNQ1 (Hsa)
